Set: RGS7
Species: Homo sapiens
Database: Enrichr library Enrichr Submissions TF-Gene Coocurrence
Set type: genes that most often occur with a transcription factor in gene lists submitted by users
Resource: http://amp.pharm.mssm.edu/Enrichr

Genes (299):
ADAM23, ADCY1, ADCY2, ADGRB3, AMPH, ANK1, ANK2, ANK3, ANKS1B, ANO3, ARPP21, ASIC2, ATP2B2, ATP8A2, ATRNL1, AURKB, B3GALT2, BASP1, BCL11A, BDNF, BRINP1, BSN, CACNA1A, CACNA1B, CACNA1C,
CACNA1E, CACNA2D1, CACNA2D3, CACNB2, CADM1, CADM2, CADPS, CADPS2, CALB1, CAMK1D, CAMK2B, CAMK2N1, CAMK4, CAMTA1, CDH13, CDH18, CDH19, CDH2, CDH4, CDH8, CDK5R1, CELF4, CHD6, CHEK2, CHGA,
CHGB, CHL1, CHN1, CHRM3, CLSTN2, CNTN1, CNTN4, CNTNAP2, CPLX2, CRMP1, CSMD1, CTNNA2, CTNND2, CYFIP2, DAB1, DCLK1, DDR2, DLC1, DLG2, DLGAP1, DLGAP2, DNAJC6, DNER, DNM3, DPP10,
DPP6, DPYSL2, DYNC1I1, EEF1A2, EGR1, ELAVL2, ELAVL4, ELMO1, ENC1, ENO2, EPHA4, EPHA5, EPHB1, ERBB4, ERC2, ESRRG, FAT3, FGF12, FGF13, FGF14, FHL2, FMN2, FZD9, GABBR2, GABRA1,
GABRB3, GABRG2, GAD1, GALNT17, GAP43, GNAO1, GNG4, GPI, GPM6A, GPR158, GREM2, GRIA1, GRIA2, GRIK2, GRIN2A, GRIN2B, GRM5, GRM7, HCN1, HDAC9, HECW2, HHAT, HOOK1, IGFBP5, IGSF21,
INA, ITPR1, KALRN, KCNAB1, KCNB1, KCNB2, KCND2, KCNH1, KCNIP4, KCNJ3, KCNK2, KCNMA1, KCNQ5, KIAA1217, KIF1A, KIF26B, KIF5C, KIT, LGALS12, LGALSL, LHFPL3, LPAR1, LRP1B, MAGI2, MAP2,
MAPK10, MAPT, MEF2C, MLF2, MRTFA, MYO5A, MYRIP, MYT1L, NALF1, NAV3, NBEA, NCALD, NCAM1, NCKAP5, NCOA3, NEBL, NEFL, NEGR1, NELL1, NELL2, NFASC, NGEF, NLGN1, NMNAT2, NOL4,
NPTX1, NRCAM, NRG1, NRN1, NRSN1, NRXN1, NRXN3, NTM, NTNG1, NTRK2, NTRK3, NXPH1, OLFM1, OPCML, PAEP, PCDH7, PCDH9, PCDHGA5, PCLO, PCSK1, PCSK2, PDE10A, PDE1A, PDE4B, PDPK1,
PGBD5, PHACTR1, PKN1, PLCB1, PLCB4, PLXNA2, POLR2D, PPFIA2, PPM1H, PPP2R2B, PPP2R2C, PPP3CA, PRG2, PRKCB, PRKCE, PRNP, PSD3, PTP4A3, PTPRD, PTPRN, PTPRN2, PTPRO, PTPRR, PTPRT, PXDN,
RAB3B, RAB3C, RAB6B, RALYL, RAP1GAP2, RAPGEF4, RBFOX1, RCAN2, REEP1, RELN, RGS17, RGS2, RGS4, RIMBP2, RIMS1, RIMS2, ROBO1, ROBO2, RORA, RPH3A, RTN1, RUNX1T1, RYR2, SCG2, SCG3,
SCG5, SCN2A, SCN3B, SDK1, SERPINB8, SERPINE2, SH3GL2, SHANK2, SLC1A2, SLC24A2, SLC24A3, SLC8A1, SLIT2, SNAP25, SNAP91, SNCA, SORBS2, SORCS1, SORCS3, SOX5, SPOCK1, ST6GALNAC5, STMN2, STMN3, STXBP1,
STXBP5L, SV2B, SYBU, SYN2, SYNE1, SYP, SYT1, SYT13, SYT4, SYT7, TAC1, TAGLN3, TENM2, TENM4, THY1, TMEFF2, TMEM132D, TRHDE, TRIM9, TSPAN7, UCHL1, UNC13A, UNC80, VSNL1
